Pteropus speciosus: curated Gene Ontology annotations
Source: UniProt-GOA
Evidence codes: ISS sequence or structural similarity

mitochondrial inner membrane (cellular component, GO:0005743)
- MT-CYB (Cytochrome b): located in, ISS
